# coenzyme A metabolic process

Organism: Xenopus laevis
Source: Gene Ontology annotations
Aspect: biological process
Evidence codes: IEA electronic annotation

The chemical reactions and pathways involving coenzyme A, 3'-phosphoadenosine-(5')diphospho(4')pantatheine, an acyl carrier in many acylation and acyl-transfer reactions in which the intermediate is a thiol ester.

Genes annotated directly (2):
- hmgcr.S (3-hydroxy-3-methylglutaryl-CoA reductase S homeolog): acts upstream of or within, IEA
- hmgcr.L (3-hydroxy-3-methylglutaryl-CoA reductase L homeolog): acts upstream of or within, IEA

Further genes annotated to more specific terms (9):
- coasy.L (Coenzyme A synthase L homeolog)
- dcakd.L (dephospho-CoA kinase domain containing L homeolog)
- dcakd.S (dephospho-CoA kinase domain containing S homeolog)
- nudt19.L (nudix hydrolase 19 L homeolog)
- pank1.L (pantothenate kinase 1 L homeolog)
- pank1.S (pantothenate kinase 1 S homeolog)
- pank3.S (pantothenate kinase 3 S homeolog)
- pank4.S (pantothenate kinase 4 S homeolog)
- ppcs.L (phosphopantothenoylcysteine synthetase L homeolog)

Identifier: GO:0015936
Synonyms: CoA metabolism; coenzyme A metabolism
Parent terms: is a nucleoside phosphate metabolic process; is a sulfur compound metabolic process; is a purine-containing compound metabolic process
Child terms with annotated genes: coenzyme A biosynthetic process (8); coenzyme A catabolic process (1)
